Organism: Pseudomonas aeruginosa PAO1
Source: Gene Ontology annotations
Aspect: molecular function
Evidence codes: IBA biological aspect of ancestor; IEA electronic annotation; ISS sequence or structural similarity

Genes annotated directly (1):
- kynA: enables, IEA; ISS; IBA

GO term: L-tryptophan 2,3-dioxygenase activity
Catalysis of the reaction: L-tryptophan + O2 = N-formyl-L-kynurenine.
Identifier: GO:0004833
Synonyms: indoleamine-pyrrole 2,3-dioxygenase activity; tryptophan 2,3-dioxygenase activity
Parent terms: is a oxidoreductase activity, acting on single donors with incorporation of molecular oxygen, incorporation of two atoms of oxygen
